renal medullary arterial system
Mus musculus, Alliance of Genome Resources curated wild-type expression

Identifier: EMAPA:28162
Parent terms: part of renal medullary vasculature; part of renal arterial system; part of renal small blood vessel
Aspect: anatomical structure

Genes expressed here (16):
- Actc1 (actin, alpha, cardiac muscle 1): (TS28, RNA in situ)
- Aqp1 (aquaporin 1): (TS23, immunohistochemistry)
- Gsn (gelsolin): (TS28, RNA in situ)
- Heyl (hairy/enhancer-of-split related with YRPW motif-like): (TS23, RNA in situ)
- Lrp2 (low density lipoprotein receptor-related protein 2): (TS23, immunohistochemistry)
- Mgp (matrix Gla protein): (TS23, RNA in situ)
- Nkx3-1 (NK3 homeobox 1): (TS23, RNA in situ)
- Pecam1 (platelet/endothelial cell adhesion molecule 1): (TS28, RNA in situ)
- Reln (reelin): (TS23, RNA in situ)
- Rgs5 (regulator of G-protein signaling 5): (TS23, RNA in situ)
- Slc14a1 (solute carrier family 14 (urea transporter), member 1): (TS28, RNA in situ)
- Sox18 (SRY (sex determining region Y)-box 18): (TS23, RNA in situ)
- Sox7 (SRY (sex determining region Y)-box 7): (TS23, RNA in situ)
- Tes (testin LIM domain protein): (TS23, RNA in situ)
- Thbd (thrombomodulin): (TS28, immunohistochemistry) PMID:28306049
- Wnk4 (WNK lysine deficient protein kinase 4): (TS26, RNA in situ)
